# PMC9762335-cd-21-0410 Supplementary Tables suppst1.xlsx-Table 10-Supplementary Table 10 Differentially Expressed Genes For FLT3 Inhibitor Response FLT3

Organism: Homo sapiens
Source: Enrichr library Rummagene kinases
Set type: gene sets mined from supplementary tables of open-access papers
Resource: https://rummagene.com/

Genes (65):
LILRA2 SLC11A1 GDF7 HNRNPLL SYTL4 CLNK SYT2 LILRB2 C5AR1 PLCH2 NCF1 IRX5 TSPAN6 TNFSF12-TNFSF13 SULF2 SIGLEC16 TNFSF12 MMP14 RAB11FIP5 THSD7A HK3 SIGLEC11 KLF2 CD14 AREG
LILRA4 RASSF8 PATJ OLFML2B UNC5A ADAMTS7 NCF1C BMP8A KRT23 CD300A EIF4E3 AMOTL1 SIGLEC10 CNTNAP3 BMP8B SLC27A6 LILRA1 LILRB1 GLRB SSTR2 FFAR2 CD300E ADGRG6 LRRK2 CNTNAP3B
CHST15 MIPOL1 LILRB5 KCNE1 EPPK1 LILRA3 SCGB3A1 CNTNAP3C IL15 NCF1B TGM3 OSGIN1 ITGA2B AR LILRA6

Study: PMC9762335
